# small nuclear ribonucleoprotein complex

Organism: Candida parapsilosis CDC317
Source: Gene Ontology annotations
Aspect: cellular component
Evidence codes: IEA electronic annotation

A ribonucleoprotein complex that contains at least one RNA of the small nuclear RNA (snRNA) class and as well as its associated proteins. These are typically named after the snRNA(s) they contain, e.g. U1 snRNP, U4/U6 snRNP, or 7SK snRNP. Many, of these complexes become part of the spliceosome involved in splicing of nuclear mRNAs. Others are involved in regulation of transcription elongation or 3'-end processing of replication-dependent histone pre-mRNAs.

Genes annotated directly (1):
- SMD2 (mRNA splicing protein): part of, IEA

Further genes annotated to more specific terms (12):
- CPAR2_100580 (U4/U6-U5 snRNP complex subunit)
- CPAR2_700210 (RNA-binding protein)
- LSM6 (U4/U6-U5 snRNP complex subunit)
- SMD3 (mRNA splicing protein)
- CPAR2_211300 (mRNA splicing protein)
- SNP3 (Sm-like protein)
- CPAR2_202020 (mRNA splicing protein)
- CPAR2_702830 (U6 snRNA complex subunit)
- CPAR2_503495 (uncharacterized protein)
- CPAR2_502040 (Sm-like protein)
- CPAR2_206060 (uncharacterized protein)
- SMX4 (U4/U6-U5 snRNP complex subunit)

Identifier: GO:0030532
Synonyms: small nuclear ribonucleoprotein; snRNP
Parent terms: is a Sm-like protein family complex; is a nuclear protein-containing complex; is a ribonucleoprotein complex
Child terms with annotated genes: spliceosomal snRNP complex (13)
